# CYAMEMAZINE

Organism: Homo sapiens
Source: Probes & Drugs

Targets (18):
- ADRA1A (adrenoceptor alpha 1A): biochemical pActivity 8.64
- ADRA2C (adrenoceptor alpha 2C): biochemical pActivity 5.88
- CHRM1 (cholinergic receptor muscarinic 1): biochemical pActivity 7.89
- CHRM2 (cholinergic receptor muscarinic 2): biochemical pActivity 7.38
- CHRM3 (cholinergic receptor muscarinic 3): biochemical pActivity 7.49
- CHRM4 (cholinergic receptor muscarinic 4): biochemical pActivity 7.92
- CHRM5 (cholinergic receptor muscarinic 5): biochemical pActivity 7.46
- DRD1 (dopamine receptor D1): biochemical pActivity 8.42
- DRD2 (dopamine receptor D2): biochemical pActivity 8.24
- DRD3 (dopamine receptor D3): biochemical pActivity 8.6
- DRD4 (dopamine receptor D4): biochemical pActivity 8.28
- HRH1 (histamine receptor H1): biochemical pActivity 8.03
- HRH2 (histamine receptor H2): biochemical pActivity 6.45
- HTR1A (5-hydroxytryptamine receptor 1A): antagonist; biochemical pActivity 6.3
- HTR2A (5-hydroxytryptamine receptor 2A): antagonist; biochemical pActivity 8.8
- HTR2C (5-hydroxytryptamine receptor 2C): antagonist; biochemical pActivity 7.9
- HTR3A (5-hydroxytryptamine receptor 3A): biochemical pActivity 5.53
- HTR7 (5-hydroxytryptamine receptor 7): antagonist; biochemical pActivity 7.2
